Organism: Homo sapiens
Source: Rat Genome Database disease ontology annotations
Evidence codes: IAGP association of genotype and phenotype

Genes annotated directly (2):
- COL2A1 (collagen type II alpha 1 chain): IAGP from ClinVar PMID:25741868
- COL9A3 (collagen type IX alpha 3 chain): IAGP from ClinVar PMID:20301302

Disease: retinal lattice degeneration
Identifier: DOID:12165
Synonyms: palisade degeneration of retina
Parent terms: is a peripheral retinal degeneration
